Organism: Homo sapiens
Source: Harmonizome dataset GeneSigDB Published Gene Signatures
Set type: PubMedID
Association: gene-PubMedID associations by PubMedID of publication reporting gene signature
Measurement: association by data aggregation

Genes (40):
ALDH1A1 ARPC1B ASNS BCAT1 C1QA C1S CALU CD68 CHST5 CNN3 COL12A1 COL1A1 COL3A1 COX5A CTSH DDAH1 DSCAM EGF FARP1 FBN1 FHL2 FOXQ1 GGA2 KRT16 LAMC2
LPL LYN MGP MSN MTVR2 OAS1 PDPN PILRA PIR PLAUR PLSCR1 PTPRR SLC37A2 SLPI ST6GAL1

Gene set: 15695380-Table2
Study: PMID:15695380
Link: http://genesigdb.org/genesigdb/signaturedetail.jsp?signatureId=15695380-Table2
